Compound: SULOCTIDIL
Species: Homo sapiens
Database: DGIdb

Targets (26):
- CACNG7 (calcium voltage-gated channel auxiliary subunit gamma 7): blocker; ChEMBL
- CACNB4 (calcium voltage-gated channel auxiliary subunit beta 4): blocker; ChEMBL
- CACNA1S (calcium voltage-gated channel subunit alpha1 S): blocker; ChEMBL
- CACNA2D2 (calcium voltage-gated channel auxiliary subunit alpha2delta 2): blocker; ChEMBL
- CACNG3 (calcium voltage-gated channel auxiliary subunit gamma 3): blocker; ChEMBL
- CACNB2 (calcium voltage-gated channel auxiliary subunit beta 2): blocker; ChEMBL
- CACNG8 (calcium voltage-gated channel auxiliary subunit gamma 8): blocker; ChEMBL
- CACNA1H (calcium voltage-gated channel subunit alpha1 H): blocker; ChEMBL
- CACNG1 (calcium voltage-gated channel auxiliary subunit gamma 1): blocker; ChEMBL
- CACNA1E (calcium voltage-gated channel subunit alpha1 E): blocker; ChEMBL
- CACNA2D1 (calcium voltage-gated channel auxiliary subunit alpha2delta 1): blocker; ChEMBL
- CACNA1I (calcium voltage-gated channel subunit alpha1 I): blocker; ChEMBL
- CACNA2D3 (calcium voltage-gated channel auxiliary subunit alpha2delta 3): blocker; ChEMBL
- CACNA1F (calcium voltage-gated channel subunit alpha1 F): blocker; ChEMBL
- CACNG5 (calcium voltage-gated channel auxiliary subunit gamma 5): blocker; ChEMBL
- CACNG4 (calcium voltage-gated channel auxiliary subunit gamma 4): blocker; ChEMBL
- CACNA1G (calcium voltage-gated channel subunit alpha1 G): blocker; ChEMBL
- CACNB3 (calcium voltage-gated channel auxiliary subunit beta 3): blocker; ChEMBL
- CACNG2 (calcium voltage-gated channel auxiliary subunit gamma 2): blocker; ChEMBL
- CACNA1C (calcium voltage-gated channel subunit alpha1 C): blocker; ChEMBL
- CACNA1B (calcium voltage-gated channel subunit alpha1 B): blocker; ChEMBL
- CACNA1D (calcium voltage-gated channel subunit alpha1 D): blocker; ChEMBL
- CACNA2D4 (calcium voltage-gated channel auxiliary subunit alpha2delta 4): blocker; ChEMBL
- CACNA1A (calcium voltage-gated channel subunit alpha1 A): blocker; ChEMBL
- CACNB1 (calcium voltage-gated channel auxiliary subunit beta 1): blocker; ChEMBL
- CACNG6 (calcium voltage-gated channel auxiliary subunit gamma 6): blocker; ChEMBL
